# ZNF200 (zinc finger protein 200)

Organism: Homo sapiens
Source: ChEA3 tissue library, lymphatic
Content: genes co-expressed with the factor in samples of this tissue

Co-expressed genes (300):
LRRC74B, RP11-169L17.3, RP11-153M7.3, AC006946.12, ZNF555, CALM2P2, FERP1, ZNF557, HOATZ, CDC20B, AL049794.1, MCM9, MDS2, TAF1A, LLPH, SLC36A3, TPTE2P6, ZNF587B, RP11-56B16.1, FAM227B, ZNF483, TSPAN19, OPRD1, GGNBP1, HYCC2,
TCF23, MAGEB10, HCN1, ZNF724, TERB2, RP11-628J14.1, CTD-2021A8.3, RAD52, NPAP1, RPS6KB1, C8orf34, RP11-820K3.3, PTGES3L, GYG2P1, PXMP4, AC006014.7, UNGP1, RP1L1, BLOC1S3, RAB3IP, SAMD5, TAS2R13, SEC14L6, AC068044.1, RP11-737O24.3,
NUBPL, AC105339.1, ANKAR, DAND5, RP11-1305N21.3, RP11-51L5.5, LRP2BP, AP4S1, ST20-MTHFS, GPR37L1, SUMO4, DLEC1, C11orf42, CYP1A2, DACH2, COX18, CDH18, AC136289.1, GLIPR1L2, SEC14L4, OLA1P2, RP11-775J23.2, AP000295.9, UNC5A, ADGRE3,
RP11-390M11.1, RP11-673D15.8, CTD-3035D6.1, RP11-266L9.1, RP5-979D14.1, RPL12P11, PCDHGB8P, RP11-446E9.1, MPI, CTD-3148I10.9, BEND3P2, RP11-172F4.2, RP13-228J13.8, UBE2V1P2, RP11-753B7.2, RP11-356C4.6, SH3GL1P2, RP11-543P15.1, OLIG1, SLC16A6P1, S100A11P1, MTND4P22, PEAK3, RP11-355K23B.1, RPS4XP13,
SHOC1, ATP5MC2P4, USP12PY, ZNF808, PSMD7P1, CTD-2555K7.3, POM121L8P, KRT18P47, RP11-486O13.3, ICE2P2, ABHD17AP4, KRT18P36, FANCD2OS, PROK1, RP11-1134I14.4, ZNF630, AC115617.2, ZNF583, CTD-2207O23.10, CTD-3006G17.2, HS6ST1P1, HNRNPKP4, BTNL8, BANF1P3, RP11-302B13.5,
HNRNPCP3, RP11-34P1.1, ZNF43, RP1-13D10.3, SLC2A14, SPSB2, PROK2, RP11-460N20.7, BCL2L14, AGBL1, SUCLG2P2, ABHD18, FBXL18, TAS2R43, ACP4, CLEC4D, ANGEL2, APOBEC3A, SIGLEC9, UBQLN4P1, GPR35, NANOGNB, ZNF597, RAD51L3-RFFL, CDKL4,
AC111200.2, SP3P, DTX2P1, SIRPAP1, EGLN1P1, GCNA, FBXL20, AL023875.1, ZNF234, NFAT5, C19orf73, CTD-2311M21.2, RC3H1, NCMAP, COL28A1, MAK, ABHD1, BEST1, CMTM5, SLC9A4, RP11-188C12.2, RP11-286N22.8, FAM216A, ENPP7P11, BMS1P9,
RP11-350J20.9, SLC34A3, FAM169A, AC112497.1, AC004980.10, ZNF568, SLC25A34, TTLL11, SETD9, RP5-837I24.1, PIP4P2, CTC-559E9.6, METTL21EP, CTD-2014B16.2, OBSCN-AS1, IGLC5, TYW5, FBXL13, RP11-386M24.4, TLCD3B, ERVW-1, CTB-134H23.3, AHCYL2, CENPUP2, TADA2A,
ZNF8, DDX25, FAM178B, KCNH5, SLC37A2, HCG4P7, RP11-111M22.2, CYB5R5, GCLC, CEP41, CHRFAM7A, NUTM2E, ZNF79, CRISP3, TLR2, NDST4, TRNT1, PGBD4, ODAPH, ANKLE1, DDHD1, IL17RA, CHRNB4, SNHG28, RBM14-RBM4,
BCRP2, CSTPP1, PDK1, RSBN1, PKNOX1, PITPNB, ZRANB3, ZNF527, FABP2, XRN1, TRABD2A, MCPH1, RGPD4, ZIK1, SEPTIN14, AC156455.2, SLED1, TVP23A, NCOR1, SC22CB-1E7.1, P2RY2, RP5-961K14.2, BCAS3, PCBD2, MTHFD2P1,
TMCO6, TCTN2, AC026248.1, ZNF708, RP11-229P13.2, GP5, LHFPL5, ZFYVE26, FCAR, ZNF99, FAM120C, ZNF747, MBP, THAP3, MFSD1P1, ABCB9, ZNF169, CNDP1, WHAMM, STK4, ZNF816, RP11-98J23.1, ZNF626, CFAP74, MEGF9,
CCDC138, RP11-834C11.7, PDP2, KLHL28, TTC5, CH17-224D4.2, CREBRF, RP11-23J18.1, CREG2, HELQ, PCDHB1, ZNF398, PATE4, SLC52A1, FNBP1P1, PANX2, HOOK3, ITLN1, AGO3, CYP3A43, METTL16, RPL3L, FNIP1, TXNL4B, C2orf15
